Organism: Homo sapiens
Source: Harmonizome dataset COMPARTMENTS Text-mining Protein Localization Evidence Scores 2025
Set type: cellular component
Association: protein-cellular component associations from automated text-mining of biomedical literature
Measurement: association by text-mining

Genes (957):
MLKL, RIPK3, RIPK1, CASP8, FADD, PCSK1, TRADD, TNFRSF1A, CFLAR, BIRC2, CYLD, DIABLO, TNF, PGAM5, MAP3K13, ZBP1, MAP3K12, FASLG, CASP1, CASP3, GSDMD, XIAP, TLR3, BIRC3, TNFSF10,
RNF31, GSDME, GSDMA, FASN, TLR4, IL1B, CASP10, TNFRSF10A, CASP9, TAB2, NLRP3, TRAF5, IL18, CHUK, SHARPIN, RBCK1, HMGB1, BCL2, GPX4, APAF1, CASP7, MAP3K7, CYCS, TNFRSF10B, IFNB1,
BAX, PPM1B, AIM2, PPIF, IKBKB, PARP1, PELI1, NFKB1, IKBKG, BCL2L1, BECN1, TP53, ANXA5, TAB3, DNM1L, NLRC4, ATG5, OTULIN, IL6, CASP6, PYCARD, NLRP1, NFKBIA, MCL1, CLEC4E,
IFNG, CDC37, CASP2, TNFAIP3, CD8A, TNFRSF21, SQSTM1, ZNF7, SPATA2, PYGL, IL1A, CXCL1, ATG7, MTOR, BCL2L11, NWD2, EIF2AK2, TNFSF12, HSP90AA1, GRID1, POTEF, IL33, RIGI, MAPKAPK2, GSDMB,
TRPM7, AKT1, MYD88, ULK1, TICAM1, MEFV, IKBKE, TNFRSF25, HSP90AB1, CASP5, KANK2, GAPDH, BID, IRF3, GSDMC, PMAIP1, TBK1, JUN, ACSL4, MAPK8, PYGB, RTL10, TAB1, PYGM, HTRA2,
NINJ1, CASP4, CD4, ENDOG, NAIP, PIK3CA, TGFB1, PIK3CG, CLSTN1, GLUL, PIK3CB, IFNAR1, ATG16L1, TLR2, ZUP1, STAT3, CCL2, STUB1, SAP130, MAVS, ATG3, PPID, TNIP1, MFF, IDO1,
TRAF6, PIK3C3, BIRC7, BBC3, DFFB, RELA, MAP3K5, TRAF1, STAT1, TRAF3, RELB, CXCL8, ATG12, PXDN, PXDNL, MYC, NOD2, AIFM2, METAP1, BRAF, IDO2, CTSS, CGAS, KEAP1, CTSB,
PIDD1, PINK1, IL10, DNTT, BIRC5, IL1R1, IRF1, BAK1, CD274, IFIH1, LPCAT3, SLC7A11, TNFRSF12A, IFNA1, NABP1, ITGAM, PJVK, NEK7, NFE2L2, NFKB2, CRADD, TLR9, BNIP3, DSTYK, IREB2,
MAP1LC3B, RIPK4, SLC3A2, RB1CC1, DFFA, PLK1, ATG13, CALR, SIRT1, EGFR, BOK, CD40, NOD1, NCOA4, MAPK3, PANX1, ATG14, AURKA, PELI3, GSK3B, JAK1, CSF2, BCL2L2, GRAMD4, HMOX1,
OPTN, IL4, PTEN, FBF1, GZMB, IL17F, BIRC6, MDM2, AXL, IRAK1, HIF1A, FTH1, REL, PSTPIP2, AGER, ATM, CXCL10, ADAM17, HSPA4, CTLA4, AASDHPPT, RIPK2, GZMA, CTSD, EIF2AK3,
NOX1, BMF, MAP1S, TFEB, CCL5, PRKN, NLRP6, IFNAR2, CTNNB1, ZNF711, BCL2A1, ZNF395, CUL3, RUBCN, ELANE, CLEC7A, SRC, HRK, UVRAG, HSPA5, AMBRA1, TFRC, GABARAPL2, PTPRC, GABARAPL1,
ERN1, IL2, HSH2D, SMDT1, FOXO3, KCNJ6, P2RX7, CSF1, IRAK4, HSPBP1, APP, MAP1B, TYRO3, AIF1, CXCL2, GPT, CARD8, CXCL5, IL13, MALT1, ATG4B, GPX3, GPX6, GPX8, GPX2,
GPX7, UBE2N, MKRN1, GPX5, TANK, DHX58, MAP1LC3A, EGF, ATG101, TNFRSF1B, ATF6, OTUD7B, AIFM1, BCL10, DDIT3, NOX4, USP2, PTGS2, ATG10, CST7, MPO, TNFRSF10D, ANXA8L1, MAP3K11, CCND1,
CYBB, MAPK1, CDKN2A, IRF9, TARDBP, BAG4, TXN2, H2AX, DAPK1, MERTK, TXNIP, SIRT3, CD40LG, SMPD1, ADAR, MFN2, VDAC1, PIK3R4, GLTP, FPR1, IPMK, PPIA, CCL4, ABL1, MMP9,
JAK2, NLRP12, ICAM1, SLC40A1, ULK2, CDK2, ZP4, TIRAP, MAPK9, SLC11A2, TOMM20, CSNK1A1, CCL3, APOE, OTUD1, CDK1, SYK, PELI2, BIK, PPP1R3G, MPLKIP, USP22, CDIP1, ALOX15, GZMM,
TLR7, STING1, ITGAX, MFN1, CXCR2, CCR2, FTL, FUNDC1, ERBB2, ATG4D, IFI16, ZNHIT3, OTUB1, KCNJ11, CD47, INS, PTPN13, TRIM21, DENR, RPS6KB1, RARG, CD86, DNAH8, MAPK14, LTA,
IRF7, CALCOCO2, BAD, CSNK1G1, CD300C, CTSG, LAMP1, TRIM11, MAP2K4, SOD1, CHEK1, STEAP3, TNFRSF10C, TRIM6-TRIM34, CD68, FZR1, LRRK1, NLRP4, FOXP3, PPARG, IL22, STAT2, CCNB1, DNMT1, NQO1,
PHRF1, SNCA, PITPNA, ITPK1, PADI4, HSPB1, KRT18, CYP2E1, TSC2, LEF1, MRC1, P2RY2, TCHP, ANXA1, USP13, TNFSF15, XDH, N4BP1, CHMP2B, ST13, PPARGC1A, TRIM25, NLRP9, CCNA2, DDX53,
LOC124905743, CARD9, TRAT1, HSPB3, RBFOX3, IL5, LAMP2, FLT3, IL1RAP, XBP1, BECN2, LCN2, TREM2, CDPF1, LRRK2, BCL2L10, CAMK2G, FOXO1, MCU, TAX1BP1, NDUFA13, COLGALT1, SIRT2, SCARB1, COPS8,
PROM2, UBE2D1, DRAM1, CAV1, CHEK2, CCL20, FCGR3B, BNIP3L, STX17, CD28, ANKK1, RNASE3, FN1, SLCO6A1, TFAM, S100A9, E2F1, PDCD1, STK11, TXNRD1, USP8, CD80, CD44, ITCH, HDAC9,
H3-7, H3C13, H3-5, H3-4, TJP1, FDX1, EDAR, CALM3, KIT, AGXT, H3C7, H3-3B, MAPT, MROH9, PKM, IAPP, SOD2, CALML4, CALML6, CALML5, CALML3, PRKCD, CHAC1, CAMK4, SLC6A4,
LOX, USP7, PHF20, NBR1, TIMD4, TNFSF13B, PRKDC, LTB, KLRK1, CCNA1, IL33R, HAVCR2, ATF4, CIRBP, SCAF11, CDK4, C1D, RNF11, MPPE1, CXCR4, TSLP, OGA, CREB1, FOS, ITGAE,
TMEM275, CARD11, VCAM1, DPP8, CASP14, EIF2S1, TINAGL1, USP27X, IFNGR1, HSPA8, SF3B3, TRIM28, SLC2A1, ZNF629, ZNF501, NEDD8, ZNF763, ZNF44, ZNF436, SETDB1, CCNL2, CDC42, IRAK2, CSF3, OCLN,
STAT5A, TMEM230, IRF5, ISG15, STAT5B, SDCBP2, NANOS2, HPRT1, RPS6KA1, LGALS3, MIB2, MMP2, ALDH2, ZNF569, FIS1, OR1K1, SCARB2, NFE2, SRXN1, PARL, BTRC, CXCL11, RPTOR, CX3CR1, KDR,
COPS5, MAP2K1, PMEL, TCFL5, PELP1, RHOA, TNFSF11, ALK, MAP3K14, CSF1R, HOOK2, TNIP3, MAP3K9, MDM4, XKR8, CD36, SNAP29, BTK, MFGE8, PPARA, PARP2, MAPK7, TLR1, BATF3, USP20,
NKRF, PCNX4, MAPK11, HSPB2, IFNA13, RHEB, IL1RN, SLC39A7, IL37, FNDC4, SIRT6, RFK, TYK2, PTK2, IL3, GFPT1, GART, TLR5, ESR1, COG6, NLRP7, OGT, ANKRD13A, SMAD2, SARM1,
MED12, IFNA4, PSEN1, IFNA2, SH3GLB1, IGF1, PECAM1, MAP3K1, MAP2K3, ADAM10, PKN2, ACOD1, GSR, MAP2K5, LTBR, FGF13, RPS6KB2, RNF183, IL15, CXCL12, EGR1, CTSL, ADA, UBD, NPC1,
ELAVL1, LAG3, PRKCA, MYCN, CASKIN2, CARD14, GABARAP, SLC9A1, PHKG2, SLTM, IGF1R, RPL8, ACLY, BRCA1, PSMC1, TIMP1, CD19, MPEG1, IFNA8, CDK7, SKP1, SMAD3, DDX3X, CD34, STAT6,
UBE2V1, NUBP2, GFAP, CX3CL1, ATF3, BDNF, RARA, IDH1, BMAL1, IL9, NUPR1, IFNA17, CH25H, HDAC6, MAPK13, IFNGR2, ENTPD1, FCGR2B, TNFRSF13C, HAGH, SERPINA2, SPHK1, DIAPH1, NLRC5, MIEF2,
TRIM31, TOLLIP, EZH2, SNAI1, ATG4C, WIPI1, EFS, IL6R, IFNA6, CD163, DNASE2, IFNA5, RRM1, RPE65, TNFRSF9, ADGRB1, HSPA1B, SHPK, TBCE, ADPRS, RNF135, NFS1, CASP8AP2, GNLY, RPS6KA3,
NRAS, DAPK2, CISD1, PLBD2, CBL, RPS6KA2, CLEC9A, CLIP3, RNF216, LCK, HSF1, ZCCHC14, ATG2A, EPAS1, NRL, MAP2K7, PRKACG, IRGM, VMP1, PRKACB, MAPK12, MAP2K2, JMJD8, IFNA16, IFNA10,
IFNA21, COMMD4, IFNA7, IFNA14, IPPK, LDLR, GAS6, MACO1, IRAK3, TIGAR, SMURF1, SELE, DLAT, TGFBR1, ZFP36, MIURF, LTF, TMED7-TICAM2, HSP90B1, EPX, SIRPA, SOCS1, UBE2S, RNF146, CAPN1,
MX2, GLS2, RPRD2, ALOXE3, BRD4, IL32, HAVCR1, NANOS3, DAPK3, BRCC3, SOS1, FCGR2A, GLB1, MGMT, NT5E, DPP9, AASDH, LIPT1, RPP14, CENPV, LIAS, EP300, ADIPOQ, PEA15, NFKBIE,
C8G, EDN1, ITPR1, CCL22, FUS, IDH2, PYDC1, USP36, SLC1A5, NR1H4, CDC25C, PCNA, MARK2, CTRC, PHGDH, TNFRSF4, DHODH, PGLYRP1, PDCD1LG2, CRBN, SLC4A4, TNFRSF14, ANAPC11, GFPT2, CLEC6A,
VDAC3, NOTCH1, LEP, RBX1, TUG1, NGFR, DIRAS3, NGF, IRF8, ROCK1, CXCL9, USP9X, NKAP, GCLM, HAMP, MT1G, HDAC1, CYP1A2, ACE2, DAXX, TREM1, TNFRSF6B, MX1, CYBA, JAK3,
ATP6AP1, XAF1, SLC31A1, TRIM24, USP25, DUOX1, PPP6C, G3BP1, RICTOR, HRAS, CHRFAM7A, PLAT, ATP11C, FGF18, DPP4, ALOX5, RABIF, PDGFRB, USP11, SMAD7, SMAD4, SESN2, DAND5, CD69, VDAC2,
UXT, RDH8, IL24, PIK3R1, SDCBP, FGF9, NLRP2, CCR5, FGF6, ITPR3, DUSP12, GALNT14, TNFRSF8, FGF20, UBA1, ARG2, THBD, SLC13A5, TBPL2, UHRF1, FGF17, FGF4, FGFR1, LDHA, FGF3,
NRBF2, PRSS57, RNASE1, OMA1, HIPK2, CCN2, PEAK3, USP14, PDCD4, CD59, BCL3, TBP, CDKN1B, PRKAA1, IL18RAP, FGF22, FKBP1A, USP4, CDK6, SLC25A28, FGF16, SLC25A37, AURKB, SREBF1, SOCS3,
CD200R1, ZDHHC1, EIF5B, PRKAA2, PROM1, FGF7, PAWR

Gene list: Ripoptosome
A protein complex whose core components are the receptor-interacting serine/threonine-protein kinases RIPK1 and RIPK3 (also called RIP1 and RIP3). Formation of the ripoptosome can induce an extrinsic apoptotic signaling pathway or a necroptotic signaling pathway. The composition of this protein complex may depend on several factors including nature of the signal, cell type and more. (Gene Ontology, GO_0097342)
Link: http://amigo.geneontology.org/amigo/term/GO:0097342
